Organism: Homo sapiens
Source: miEAA, NPInter mature

microRNAs (11):
- hsa-miR-6504-3p
- hsa-miR-216a-3p
- hsa-miR-1293
- hsa-miR-103a-2-5p
- hsa-miR-107
- hsa-miR-652-3p
- hsa-miR-2861
- hsa-miR-149-3p
- hsa-miR-744-3p
- hsa-miR-3064-3p
- hsa-miR-452-3p

microRNA set: PPP1CA
